laryngeal neoplasm; laryngeal neoplasms
Homo sapiens, Harmonizome dataset GAD Gene-Disease Associations

disease cluster belonging to disease group cancer (Genetic Association Database)

Set type: disease
Association: gene-disease associations curated from genetic association studies
Measurement: genetic association by data aggregation from genome-wide association and other genetic association studies

Genes (7):
- ADH1B (alcohol dehydrogenase 1B (class I), beta polypeptide)
- ADH1C (alcohol dehydrogenase 1C (class I), gamma polypeptide)
- GSTM1 (glutathione S-transferase mu 1)
- GSTT1 (glutathione S-transferase theta 1)
- NAT1 (N-acetyltransferase 1)
- NAT2 (N-acetyltransferase 2)
- TP53 (tumor protein p53)
